NBI 27914
Homo sapiens, DSigDB

Evidence: ChEMBL activity

Targets (1):
- CYP2D6 (cytochrome P450 family 2 subfamily D member 6 (gene/pseudogene)): AC50 1584.89 nM; Potency 1584.9 nM
